Brain_Korenberg03_22genes
Homo sapiens, GeneSigDB

Table 1. Twenty-two genes used to predict medulloblastoma outcome

Tissue: Brain
Study organism: Human
Platform: affy_HuGeneFL
Source paper: PMID 12505168, Table11

Genes (19):
- RPL10A (ribosomal protein L10a)
- H3-3B (H3.3 histone B)
- SOX4 (SRY-box transcription factor 4)
- VIM (vimentin)
- PTMA (prothymosin alpha)
- PRDX1 (peroxiredoxin 1)
- RPL39 (ribosomal protein L39)
- CLU (clusterin)
- RPS21 (ribosomal protein S21)
- ATP1A3 (ATPase Na+/K+ transporting subunit alpha 3)
- TUBA1A (tubulin alpha 1a)
- SPARC (secreted protein acidic and cysteine rich)
- CALM1 (calmodulin 1)
- FSCN1 (fascin actin-bundling protein 1)
- MGP (matrix Gla protein)
- TMSB10 (thymosin beta 10)
- APOD (apolipoprotein D)
- GAPDH (glyceraldehyde-3-phosphate dehydrogenase)
- RPS23 (ribosomal protein S23)
